Organism: Escherichia coli K-12
Source: Gene Ontology annotations
Aspect: molecular function
Evidence codes: EXP inferred from experiment; IBA biological aspect of ancestor; IDA direct assay; IEA electronic annotation

Genes annotated directly (6):
- cyoC (cytochrome bo3 subunit 3): enables, IDA PMID:6308657; IDA PMID:7045115; IEA; IBA
- cyoA (cytochrome bo3 subunit 2): enables, IDA PMID:6308657; IDA PMID:7045115; IEA
- cyoD (cytochrome bo3 subunit 4): enables, IDA PMID:6308657; IDA PMID:7045115; IEA; IBA
- appC (cytochrome bd-II subunit 1): enables, IEA
- appB (cytochrome bd-II subunit 2): enables, IEA
- cyoB (cytochrome bo3 subunit 1): enables, EXP PMID:11017202; IDA PMID:6308657; IDA PMID:7045115; IEA; 1 more

Complexes and other annotated entities (1):
- Cytochrome bo3 ubiquinol oxidase complex: enables, IDA PMID:11017202

GO term: cytochrome bo3 ubiquinol oxidase activity
Catalysis of the reaction: 2 ubiquinol + O2 + 4 H+ = 2 ubiquinone + 2 H2O + 4 H+ [periplasmic space].
Identifier: GO:0009486
Synonyms: cytochrome bo oxidase; cytochrome bo(3) oxidase
Parent terms: is a electron transfer activity; is a oxidoreduction-driven active transmembrane transporter activity; is a oxidoreductase activity, acting on a heme group of donors
